Organism: Caenorhabditis elegans
Source: WormBase phenotype annotations

Genes whose perturbation gives this phenotype (1):
- gpb-2 (Guanine nucleotide-binding protein subunit beta-2): (allele) WBPaper00027200

Further genes annotated to more specific terms (1):
- vav-1 (Protein vav;Protein vav-1)

Phenotype: pharyngeal muscle physiology variant
Animals exhibit variations in any physical or chemical process required for muscles in the pharynx to carry out their normal functions or activities or be able to perceive and respond to stimuli, compared to control animals.
Identifier: WBPhenotype:0001191
Parent terms: is a muscle cell physiology variant; is a pharyngeal physiology variant
Child terms with annotated genes: calcium signaling in pharynx variant (1)
